Organism: Homo sapiens
Source: MSigDB 2026.2.Hs, BioCarta pathways

Members (21):
- ARFIP2 (ARF interacting protein 2)
- CDK5 (cyclin dependent kinase 5)
- CDK5R1 (cyclin dependent kinase 5 regulatory subunit 1)
- CHN1 (chimerin 1)
- LIMK1 (LIM domain kinase 1)
- MAP3K1 (mitogen-activated protein kinase kinase kinase 1)
- MYL2 (myosin light chain 2)
- NCF2 (neutrophil cytosolic factor 2)
- PAK1 (p21 (RAC1) activated kinase 1)
- PDGFRA (platelet derived growth factor receptor alpha)
- PIK3CA (phosphatidylinositol-4,5-bisphosphate 3-kinase catalytic subunit alpha)
- PIK3CG (phosphatidylinositol-4,5-bisphosphate 3-kinase catalytic subunit gamma)
- PIK3R1 (phosphoinositide-3-kinase regulatory subunit 1)
- PLD1 (phospholipase D1)
- PPP1R12B (protein phosphatase 1 regulatory subunit 12B)
- RAC1 (Rac family small GTPase 1)
- RALBP1 (ralA binding protein 1)
- RPS6KB1 (ribosomal protein S6 kinase B1)
- TRIO (trio Rho guanine nucleotide exchange factor)
- VAV1 (vav guanine nucleotide exchange factor 1)
- WASF1 (WASP family member 1)

Set: BIOCARTA_RAC1_PATHWAY
Rac 1 cell motility signaling pathway. Rac-1 is a small G-protein in the Rho family that regulates cell motility in response to extracellular signals. Several changes in cytoskeletal structure and other aspects of cell structure are involved in cell motility. Rac-1 is activated by GEF factors, and repressed by GAPs. GEFs are guanine nucleotide exchange factors, including Trio and Vav. Sos-1 is involved in Ras signaling and also acts as a GEF for Rac to transduce signals between Ras and Rac. SWAP-70 is a Rac GEF that binds IP3 and transduces signals from tyrosine kinases to Rac to modulate the cytoskeleton and cause membrane ruffling. GAPs are GTPase- activating proteins. Rac stimulates the formation of actin-based structures such as filopodia and lamellopodia, while GAPs such as chimerin oppose the formation of these Rac dependent structures. Several different factors downstream of Rac act on cytoskeletal structure and other aspects of cell motility. Pak1 provides a direct link from Rac to cell motility through phosphorylation of the myosin light chain. Pak1 also phosphorylates and activates LIM kinase, which phosphorylates cofilin as one target. Cofilin stimulates actin depolymerization and changes in cell structure, and phosphorylation of cofilin by LIM kinase represses its activity. In neurons, Rac acts through the protein kinase cdk5 and p35 to phosphorylate and downregulate Pak1, increasing neuronal migration. Rac-1 also interacts with several other factors to regulate a variety of processes. Interaction of Por1 with Rac-1 is involved in membrane ruffling. WAVE is a member of the WASP family of proteins that regulate actin organization and that is involved in Rac signaling to cause membrane ruffling. Interaction of Rac-1 with MEKK1 integrates Rac signaling with pathways signaling through map kinases.
